Dendritic cell:Thymus
Homo sapiens, Enrichr library CellMarker Augmented 2021

Set type: marker genes of a cell type
Resource: http://biocc.hrbmu.edu.cn/CellMarker/

Genes (102):
- FGD2 (FYVE, RhoGEF and PH domain containing 2)
- NCF1B (neutrophil cytosolic factor 1B (pseudogene))
- SAMSN1 (SAM domain, SH3 domain and nuclear localization signals 1)
- GPR183 (G protein-coupled receptor 183)
- WDFY4 (WDFY family member 4)
- TIPE2 (TNF alpha induced protein 8 like 2)
- SLAMF1 (signaling lymphocytic activation molecule family member 1)
- TAGAP (T cell activation RhoGTPase activating protein)
- CCL4 (C-C motif chemokine ligand 4)
- PIK3R6 (phosphoinositide-3-kinase regulatory subunit 6)
- FCER1G (Fc epsilon receptor Ig)
- LY86 (lymphocyte antigen 86)
- HAVCR2 (hepatitis A virus cellular receptor 2)
- LILRB4 (leukocyte immunoglobulin like receptor B4)
- NCF4 (neutrophil cytosolic factor 4)
- MYO1F (myosin IF)
- IL10RA (interleukin 10 receptor subunit alpha)
- PILRA (paired immunoglobin like type 2 receptor alpha)
- CCL3 (C-C motif chemokine ligand 3)
- ITGAL (integrin subunit alpha L)
- RNASE6 (ribonuclease A family member 6)
- IGSF6 (immunoglobulin superfamily member 6)
- SNX20 (sorting nexin 20)
- SPI1 (Spi-1 proto-oncogene)
- CYTIP (cytohesin 1 interacting protein)
- CD84 (CD84 molecule)
- LAIR1 (leukocyte associated immunoglobulin like receptor 1)
- PIK3AP1 (phosphoinositide-3-kinase adaptor protein 1)
- IL2RA (interleukin 2 receptor subunit alpha)
- TLR7 (toll like receptor 7)
- FCGR2B (Fc gamma receptor IIb)
- TYROBP (transmembrane immune signaling adaptor TYROBP)
- LILRB2 (leukocyte immunoglobulin like receptor B2)
- OSM (oncostatin M)
- ITGAM (integrin subunit alpha M)
- IRF8 (interferon regulatory factor 8)
- BTK (Bruton tyrosine kinase)
- HCK (HCK proto-oncogene, Src family tyrosine kinase)
- LAPTM5 (lysosomal protein transmembrane 5)
- LCP2 (lymphocyte cytosolic protein 2)
- FCGR2C (Fc gamma receptor IIc (gene/pseudogene))
- CD80 (CD80 molecule)
- ITGAX (integrin subunit alpha X)
- CD53 (CD53 molecule)
- GPR65 (G protein-coupled receptor 65)
- GPR84 (G protein-coupled receptor 84)
- LILRB1 (leukocyte immunoglobulin like receptor B1)
- CYBB (cytochrome b-245 beta chain)
- SIGLEC14 (sialic acid binding Ig like lectin 14)
- CD86 (CD86 molecule)
- EVI2B (ecotropic viral integration site 2B)
- SIGLEC10 (sialic acid binding Ig like lectin 10)
- CD37 (CD37 molecule)
- WAS (WASP actin nucleation promoting factor)
- TNF (tumor necrosis factor)
- CTSS (cathepsin S)
- GPR132 (G protein-coupled receptor 132)
- FGR (FGR proto-oncogene, Src family tyrosine kinase)
- AOAH (acyloxyacyl hydrolase)
- NCKAP1L (NCK associated protein 1 like)
- MYO1G (myosin IG)
- PARVG (parvin gamma)
- MS4A14 (membrane spanning 4-domains A14)
- HCST (hematopoietic cell signal transducer)
- CCL4L2 (C-C motif chemokine ligand 4 like 2)
- CSF2RB (colony stimulating factor 2 receptor subunit beta)
- AIF1 (allograft inflammatory factor 1)
- TNFRSF1B (TNF receptor superfamily member 1B)
- CD83 (CD83 molecule)
- MPEG1 (macrophage expressed 1)
- CYTH4 (cytohesin 4)
- ALOX5AP (arachidonate 5-lipoxygenase activating protein)
- RGS1 (regulator of G protein signaling 1)
- CD48 (CD48 molecule)
- CCL3L3 (C-C motif chemokine ligand 3 like 3)
- DOK2 (docking protein 2)
- IKZF1 (IKAROS family zinc finger 1)
- SLAMF7 (SLAM family member 7)
- BCL2A1 (BCL2 related protein A1)
- IL2RG (interleukin 2 receptor subunit gamma)
- MNDA (myeloid cell nuclear differentiation antigen)
- NCF1C (neutrophil cytosolic factor 1C (pseudogene))
- CD180 (CD180 molecule)
- BIN2 (bridging integrator 2)
- PTPN7 (protein tyrosine phosphatase non-receptor type 7)
- GMFG (glia maturation factor gamma)
- ITGB2 (integrin subunit beta 2)
- CCR5 (C-C motif chemokine receptor 5)
- CD300A (CD300a molecule)
- SASH3 (SAM and SH3 domain containing 3)
- MS4A7 (membrane spanning 4-domains A7)
- PTPRC (protein tyrosine phosphatase receptor type C)
- NCF1 (neutrophil cytosolic factor 1)
- ARHGAP9 (Rho GTPase activating protein 9)
- PIK3R5 (phosphoinositide-3-kinase regulatory subunit 5)
- PIK3CG (phosphatidylinositol-4,5-bisphosphate 3-kinase catalytic subunit gamma)
- FCER2 (Fc epsilon receptor II)
- LAT2 (linker for activation of T cells family member 2)
- PLEK (pleckstrin)
- CD52 (CD52 molecule)
- ARHGAP30 (Rho GTPase activating protein 30)
- CLECL1 (C-type lectin like 1)
